Organism: Bos taurus
Source: Gene Ontology annotations
Aspect: biological process
Evidence codes: IBA biological aspect of ancestor; IEA electronic annotation; ISS sequence or structural similarity

Genes annotated directly (5):
- CFAP53 (cilia and flagella associated protein 53): involved in, ISS
- CFAP61 (cilia and flagella associated protein 61): involved in, IBA
- DNAH3 (dynein axonemal heavy chain 3): involved in, IBA
- DNAH7 (dynein axonemal heavy chain 7): involved in, IBA
- PFN4 (profilin family member 4): involved in, ISS; IEA

Genes annotated directly: involved in, IEA (7):
CFAP58 IFT81 RSPH6A LRRC46 YIF1B CCDC146 CCDC181

Further genes annotated to more specific terms (24):
TPGS1 ZMYND12 ARMC12 ASB14 DRC7 ARMC2 DRC9 SEH1L DNAH12 CFAP43 CFAP206 CFAP157 VDAC3 TTC12 CFAP97D1 CEP131 DNAH1 SPICE1 KLC3 TTLL1 MEIG1 CFAP20 SPEF2 GK2

GO term: sperm flagellum assembly
The assembly and organization of the sperm flagellum, the microtubule-based axoneme and associated structures that are part of a sperm flagellum (or cilium).
Identifier: GO:0120316
Parent terms: is a developmental process involved in reproduction; is a motile cilium assembly; part of spermatid development; part of flagellated sperm motility
Child terms with annotated genes: sperm axoneme assembly (23); sperm mitochondrial sheath assembly (5)
